Organism: Macaca mulatta
Source: Gene Ontology annotations
Aspect: molecular function
Evidence codes: IEA electronic annotation

Genes annotated directly: enables, IEA (7):
SORL1, NLRP7, CRB2, GAPDH, BIN1, WFDC2, PRNP

GO term: aspartic-type endopeptidase inhibitor activity
Binds to and stops, prevents or reduces the activity of aspartic-type endopeptidases.
Identifier: GO:0019828
Parent terms: is a endopeptidase inhibitor activity
